# Amyloidosis, Familial

Organism: Homo sapiens
Source: Harmonizome dataset HuGE Navigator Gene-Phenotype Associations
Set type: phenotype
Association: gene-phenotype associations by automated GWAS curation
Measurement: genetic association by text-mining

Genes (9):
- APOA1 (apolipoprotein A1)
- APP (amyloid beta precursor protein)
- IGKV@ (immunoglobulin kappa variable cluster)
- IGLV@ (immunoglobulin lambda variable cluster)
- IL1B (interleukin 1 beta)
- IL1RN (interleukin 1 receptor antagonist)
- MEFV (MEFV innate immunity regulator, pyrin)
- TNFRSF1A (TNF receptor superfamily member 1A)
- TTR (transthyretin)
